Organism: Drosophila melanogaster
Source: Gene Ontology annotations
Aspect: molecular function
Evidence codes: IEA electronic annotation; IGI genetic interaction; ISS sequence or structural similarity

Genes annotated directly (1):
- Ppt2 (Palmitoyl-protein Thioesterase 2): enables, IGI with Ppt1 PMID:18719403; ISS; IEA

Further genes annotated to more specific terms (19):
- CG1774 (uncharacterized protein)
- CG33096 (uncharacterized protein)
- Hibch
- iPLA2-VIA (calcium-independent phospholipase A2 VIA)
- FASN3 (Fatty acid synthase 3)
- CG16985 (uncharacterized protein)
- FASN2 (Fatty acid synthase 2)
- Abcd3 (ATP binding cassette subfamily D member 3)
- tzn (tenzing norgay)
- Bem46 (Bem46)
- CG6567 (uncharacterized protein)
- FASN1 (Fatty acid synthase 1)
- Apt1 (Acyl-protein thioesterase 1)
- CG13771 (uncharacterized protein)
- CG4390 (uncharacterized protein)
- CG1635 (uncharacterized protein)
- CG1638 (uncharacterized protein)
- CG16986 (uncharacterized protein)
- Ppt1 (Palmitoyl-protein thioesterase 1)

GO term: thiolester hydrolase activity
Catalysis of the reaction: RCO-SR' + H2O = RCOOH + HSR'. This reaction is the hydrolysis of a thiolester bond, an ester formed from a carboxylic acid and a thiol (i.e., RCO-SR'), such as that found in acetyl-coenzyme A.
Identifier: GO:0016790
Synonyms: thiolesterase activity
Parent terms: is a hydrolase activity, acting on ester bonds
Child terms with annotated genes: hydroxyacylglutathione hydrolase activity (1); palmitoyl-(protein) hydrolase activity (5); acyl-CoA hydrolase activity (10); fatty acyl-[ACP] hydrolase activity (3); S-formylglutathione hydrolase activity (1)
